normal cellular glycerol level during cellular response to osmotic stress
Schizosaccharomyces pombe, PomBase single-locus phenotype annotations

A cell phenotype observed in the vegetative growth phase of the life cycle in which the amount of glycerol measured in a cell is normal (i.e. indistinguishable from wild type) during a cellular response to osmotic stress.

Identifier: FYPO:0003794
Synonyms: normal cellular glycerol level during cellular response to osmotic stress during vegetative growth
Parent terms: is a normal level of substance in cell during vegetative growth

Genes whose perturbation gives this phenotype (4):
- dad2 (DASH complex subunit Dad2): hos2-M10 (partial_amino_acid_deletion, Not assayed or wild type, Substance quantification) PMID:9748434
- dad5 (DASH complex subunit Dad5): hos3-M26 (unknown, Not assayed or wild type, Substance quantification) PMID:9748434
- gpd2 (glycerol-3-phosphate dehydrogenase Gpd2): gpd2delta (deletion, Substance quantification) PMID:8704325
- ryh1 (Rab family GTPase Ryh1): hos1-M6 (unknown, Not assayed or wild type, Substance quantification) PMID:9748434
